# decreased interleukin-15 secretion

Organism: Mus musculus
Source: Mouse Genome Informatics, Mammalian Phenotype annotations of single-gene genotypes

reduction in the production or release of a cytokine that stimulates the proliferation of T-cells and can induce proliferation and differentiation of B-cells; interleukin-15 shares biological activities with interleukin-2

Genes whose perturbation gives this phenotype (2):
- Slc15a4 (solute carrier family 15, member 4): Slc15a4<tm1Tkyo>/Slc15a4<tm1Tkyo> PMID:21277849
- Tusc2 (tumor suppressor 2, mitochondrial calcium regulator): Tusc2<tm1Avi>/Tusc2<tm1Avi> PMID:17318811

Identifier: MP:0008676
Synonyms: decreased IL-15 secretion; decreased IL15 secretion; reduced IL-15 secretion; reduced IL15 secretion
Parent terms: is a abnormal interleukin-15 secretion
